microRNA set: acetate-CoA ligase activity (GO:0003987)
Species: Homo sapiens
Database: miEAA, GO Annotations indirect mature

microRNAs (19):
hsa-miR-1250-3p, hsa-miR-125b-5p, hsa-miR-130a-5p, hsa-miR-153-5p, hsa-miR-191-5p, hsa-miR-23a-3p, hsa-miR-23b-3p, hsa-miR-23c, hsa-miR-25-3p, hsa-miR-335-5p, hsa-miR-34a-5p, hsa-miR-3680-3p, hsa-miR-4480, hsa-miR-450b-5p, hsa-miR-507, hsa-miR-557, hsa-miR-579-3p, hsa-miR-664b-3p, hsa-miR-7849-3p
